Organism: Rattus norvegicus
Source: Gene Ontology annotations
Aspect: molecular function
Evidence codes: IBA biological aspect of ancestor; IDA direct assay; IEA electronic annotation; ISO sequence orthology; TAS traceable author statement

Genes annotated directly (11):
- Cyp2a2 (cytochrome P450, family 2, subfamily a, polypeptide 2): enables, TAS PMID:2322568; IDA PMID:3192524
- Cyp3a23-3a1 (cytochrome P450, family 3, subfamily a, polypeptide 23-polypeptide 1): enables, IEA
- Cyp11b3 (cytochrome P450, family 11, subfamily b, polypeptide 3): enables, IEA; ISO
- Cyp3a9 (cytochrome P450, family 3, subfamily a, polypeptide 9): enables, TAS PMID:12464250; IEA
- Cyp2a1 (cytochrome P450, family 2, subfamily a, polypeptide 1): enables, IDA PMID:3818621
- Cyp3a2 (cytochrome P450, family 3, subfamily a, polypeptide 2): enables, IEA; ISO
- Cyp2b1 (cytochrome P450, family 2, subfamily b, polypeptide 1): enables, IDA PMID:7979377
- Cyp1a1 (cytochrome P450, family 1, subfamily a, polypeptide 1): enables, IDA PMID:11370669; IBA
- Cyp3a62 (cytochrome P450, family 3, subfamily a, polypeptide 62): enables, IEA
- Cyp2b2 (cytochrome P450, family 2, subfamily b, polypeptide 2): enables, IDA PMID:2574176
- Cyp3a73 (cytochrome P450, family 3, subfamily a, polypeptide 73): enables, IEA

Genes annotated directly: enables, ISO (7):
- Cyp2c6v1l1 (cytochrome P450, family 2, subfamily C, polypeptide 6, variant 1 like 1)
- Cyp46a1 (cytochrome P450, family 46, subfamily a, polypeptide 1)
- Ch25h (cholesterol 25-hydroxylase)
- Cyp19a1 (cytochrome P450, family 19, subfamily a, polypeptide 1)
- Cyp2c6 (cytochrome P450, family 2, subfamily C, polypeptide 6)
- Cyp21a1 (cytochrome P450, family 21, subfamily a, polypeptide 1)
- LOC134485234 (cytochrome P450 2C6-like)

Genes annotated directly: enables, IBA (4):
- Cyp1a2 (cytochrome P450, family 1, subfamily a, polypeptide 2)
- Cyp1b1 (cytochrome P450, family 1, subfamily b, polypeptide 1)
- Cyp2u1 (cytochrome P450, family 2, subfamily u, polypeptide 1)
- Cyp7b1 (cytochrome P450 family 7 subfamily B member 1)

Further genes annotated to more specific terms (16):
Cyp7a1, Cyp17a1, Cyp27a1, Cyp11b2, Cyp39a1, Cyp3a18, Fdx1, Cyp2b3, Cyp11b1, Cyp11a1, Cyp2r1, Cyp2c11, Cyp24a1, Cyp11b2l1, Cyp8b1, Cyp2d4

GO term: steroid hydroxylase activity
Catalysis of the formation of a hydroxyl group on a steroid by incorporation of oxygen from O2.
Identifier: GO:0008395
Synonyms: steroid monooxygenase activity
Parent terms: is a monooxygenase activity
Child terms with annotated genes: cholesterol 25-hydroxylase activity (1); steroid 11-beta-monooxygenase activity (4); steroid 17-alpha-monooxygenase activity (1); steroid 21-monooxygenase activity (2); cholesterol monooxygenase (side-chain-cleaving) activity (3); steroid 7-alpha-hydroxylase activity (4); testosterone 16-alpha-hydroxylase activity (3); sterol 12-alpha-hydroxylase activity (1); vitamin D 25-hydroxylase activity (4); cholesterol 26-hydroxylase activity (1); testosterone 6-beta-hydroxylase activity (6); vitamin D 23-hydroxylase activity (2); testosterone 16-beta-hydroxylase activity (2); vitamin D 24-hydroxylase activity (3); estrogen 16-alpha-hydroxylase activity (5); estrogen 2-hydroxylase activity (7)
